microRNA set: Urinary bladder neoplasms
Species: Homo sapiens
Database: miEAA, MNDR precursor

microRNAs (102):
hsa-mir-7-1 hsa-mir-92a-1 hsa-mir-100 hsa-mir-195 hsa-mir-296 hsa-mir-378d-1 hsa-mir-199b hsa-mir-29b-1 hsa-mir-378e hsa-mir-19b-2 hsa-mir-135b hsa-mir-139 hsa-let-7d hsa-mir-378c hsa-mir-503 hsa-mir-17 hsa-mir-29c hsa-mir-127 hsa-mir-99a hsa-mir-224 hsa-mir-19b-1 hsa-let-7e hsa-mir-34a hsa-mir-146a hsa-mir-15b
hsa-mir-31 hsa-mir-378h hsa-mir-452 hsa-mir-944 hsa-mir-125b-1 hsa-mir-92a-2 hsa-mir-7-2 hsa-mir-21 hsa-mir-203a hsa-mir-181b-2 hsa-mir-378i hsa-mir-125b-2 hsa-mir-9-1 hsa-mir-142 hsa-mir-212 hsa-mir-200a hsa-mir-378b hsa-mir-1-2 hsa-mir-10a hsa-mir-200b hsa-mir-9-3 hsa-mir-642b hsa-mir-20a hsa-mir-7-3 hsa-mir-101-2
hsa-mir-192 hsa-mir-18a hsa-mir-9-2 hsa-mir-1-1 hsa-mir-34c hsa-mir-200c hsa-mir-149 hsa-mir-199a-1 hsa-mir-196b hsa-mir-141 hsa-let-7g hsa-mir-182 hsa-mir-99b hsa-mir-19a hsa-mir-126 hsa-mir-96 hsa-mir-221 hsa-mir-205 hsa-mir-574 hsa-mir-210 hsa-mir-300 hsa-mir-27b hsa-mir-222 hsa-mir-143 hsa-let-7b
hsa-mir-27a hsa-mir-378a hsa-mir-1224 hsa-mir-138-2 hsa-mir-429 hsa-mir-1227 hsa-mir-378d-2 hsa-mir-101-1 hsa-mir-517a hsa-mir-34b hsa-mir-155 hsa-mir-218-2 hsa-mir-218-1 hsa-mir-133a-1 hsa-mir-138-1 hsa-mir-1229 hsa-mir-10b hsa-mir-24-1 hsa-mir-642a hsa-mir-328 hsa-mir-183 hsa-mir-15a hsa-mir-107 hsa-mir-145 hsa-let-7i
hsa-mir-199a-2 hsa-mir-133a-2
